Disease: Charcot-Marie-Tooth disease axonal type 2V
Species: Rattus norvegicus
Database: Rat Genome Database disease ontology annotations
Description: A Charcot-Marie-Tooth disease type 2 that has material basis in heterozygous mutation in the NAGLU gene on chromosome 17q21.
Identifier: DOID:0110178
Synonyms: autosomal dominant Charcot-Marie-Tooth disease type 2V; CHARCOT-MARIE-TOOTH DISEASE, AXONAL, AUTOSOMAL DOMINANT, TYPE 2V; Charcot-Marie-Tooth disease type 2V; Charcot-Marie-Tooth neuropathy, type 2V; CMT2V
Parent terms: is a Charcot-Marie-Tooth disease type 2; is a autosomal dominant disease
Evidence codes: ISO sequence orthology

Genes annotated directly (1):
- Naglu (N-acetyl-alpha-glucosaminidase): ISO from OMIM; ISO from ClinVar PMID:10094189
